# ZNF221 (zinc finger protein 221)

Organism: Homo sapiens
Source: ChEA3 tissue library, brain
Content: genes co-expressed with the factor in samples of this tissue

Co-expressed genes (300):
SAA3P, RP11-69I13.1, WIZP1, RP11-113K21.1, AC005517.3, ZBTB48, MCM6, TPM3P4, IPO9, HMGB3P4, KLRB1, RP11-101E5.7, KLF12, CHKB, RP11-632C17__A.1, ABITRAM, DUX4L26, RP11-454L9.2, MORF4L1P1, TGM5, RP3-468K18.5, SPECC1L, C1QL2, MLLT10, RSRC1,
PSMC5, RPS15AP10, SAP130, EXO5, SYT6, RP11-62H7.2, RAB3IP, ZNF658B, PDE8A, ZWINT, ATP5PBP1, ZNF586, PTPRM, OBSCN-AS1, DIP2C-AS1, SAYSD1, TMCC1, DEFB122, TRIM26, ELMO2P1, CA5BP1, ESYT1, LNPEP, OR6K1P, VSTM1,
RP11-549L6.2, ARGFX, RP11-466F5.4, RP11-456J20.1, ADGRD1, UCN2, ACTA1, RHOV, NFATC1, TREML2, GANC, ZNF605, RP3-382I10.3, AP000925.2, FHOD1, RBM22P4, CNTNAP5, DBNL, PABPC4L, OXSR1, MUC13, RDH10, SPANXN2, MRGBP, GINS4,
IGBP1P4, PRELID2, DPY19L2, TRMT44, PPP1R15A, ZNF528, OR9N1P, RASIP1, KRT8P20, KRT18P35, CLCN6, RGS12, IGHVII-28-2, AC074141.1, FDPSP8, TIMELESS, CEP104, VPS13A, LHFPL2, LA16C-431H6.6, ARID1B, STX17, SAMD10, RPL13AP6, SLCO4A1,
ZNF236, DPPA5P1, RP11-700P18.1, DNAJB13, ZNF577, RP11-460E7.9, EXT2, HTR3B, TTC34, RP11-1060J15.5, SPMIP11, ARMH4, HLX, TULP3, RP11-15J10.9, CNTNAP3B, ROR1, ZIM2, COL4A6, ZNF551, CTD-2298J14.1, RCVRN, SLC14A2, AGGF1P8, TMEM260,
AC243756.1, SPATA31C1, CEP95, TRIM60P14, PPIAL4E, TMEM87B, FAM163A, C9orf72, CNOT11, RP11-402K9.1, GIN1, BIVM, ZBTB41, AC004980.9, RNASET2, EIF2S2P5, RPL35AP31, AC068287.1, CDH7, AC007326.1, MPST, GPR63, KIF22, RP11-484L7.2, LRRC37A11P,
RP11-693N9.2, ZNF75D, RP11-231C14.4, PRKCI, TRBV26, RP11-705C15.2, PPIH, BTRC, FTLP10, RP11-39E3.5, ALPP, EZH2, CZIB, SLC35A3, AL355480.4, TSSC2, GFI1B, RP11-10O17.1, DIRC3, PATE2, ZNF767P, ZNF670-ZNF695, SGCD, KRT18P31, ATG5,
ZNF331, OTUD3, LRRC37A16P, PRSS40A, XRCC4, SIAH3, SNX29P2, SIDT2, NOS2P3, CASKP1, MYL6, HSPE1P11, ASB4, SNTN, TIGD1, ZFAT, RNLS, CLEC17A, RP11-974F13.5, RPL21P121, RP3-359N14.1, CTR9, ZFHX2, GPR75-ASB3, IVD,
HELZ, GFPT1, AC008072.1, RBBP6, ZNF717, FIGNL1, ZNF37A, CNTNAP3, CHST10, ATF3, EIF4ENIF1, RP11-168A11.4, GTSF1, ZNF571, RP1-274L7.4, AC074141.3, ABRAXAS2, CDH26, MEA1, HELLS, KRCC1, PDZD7, PLEKHH2, BCL2L2-PABPN1, BZW2,
ERI1, MYOM3, DAB1, RP11-124L9.2, AKR1B15, TVP23BP1, RP11-366M4.11, PRR34, TMPRSS11B, AP000687.1, TRO, CELA3B, SLC25A16, OR6M2P, TCAF2, RP1-76C18.1, AADAT, LPAL2, SNRPGP9, EPB41L4B, NRF1, VAV3, ZBTB16, KANSL1, CTD-2116N17.1,
RALGAPA2, DGKI, CHD9, CRHR2, SHC4, GSTO2, GABRE, OLA1P3, PRDM7, AC128677.3, PWP1, ERVK3-1, CCDC62, POTEC, CAPS2, AL513412.1, ALOX15, ZC3H11D, IKBKG, RANBP17, RP11-576C12.1, WIPI1, FAM241A, OR4A14P, OR6W1P,
EPB41L4A, ZNF141, UGT2A1, AL023806.1, FMO5, SETBP1, CCDC125, AC125232.1, ABO, RASGRP4, RPL7AP65, TMEM17, OSGEP, EFCAB12, SOX5, NUP210, NDST4, MYO16, LRRC61, PHC1, FRK, ABC7-42418200C9.1, AL353662.1, ZNF160, RP3-340B19.2
